Organism: Homo sapiens
Source: Rat Genome Database disease ontology annotations
Evidence codes: IDA direct assay; IEP expression pattern

Genes annotated directly (4):
- CDC25C (cell division cycle 25C): disease progression, IEP PMID:20500813
- CDC25A (cell division cycle 25A): IEP PMID:20500813
- CDC25B (cell division cycle 25B): disease progression, IEP PMID:20500813
- SFN (stratifin): IDA PMID:11896620

Disease: vulva squamous cell carcinoma
A vulva carcinoma and has material basis in squamous cells and is located in the epidermis of the vulvar tissue.
Identifier: DOID:2101
Synonyms: squamous cell carcinoma of vulva; vulvar epidermoid carcinoma; vulvar squamous cell carcinoma
Parent terms: is a vulva carcinoma; is a squamous cell carcinoma
